GOBP_PEPTIDYL_THREONINE_PHOSPHORYLATION
Mus musculus, MSigDB 2026.2.Mm, GO biological process

peptidyl-threonine phosphorylation

Exact source: GO:0018107

Members (61):
Hk1 Irgm1 Sirt2 Mtor Trpc5 Umod Tbk1 Trpc6 Acvr1b Prkdc Wnt5a Pard3 Wnk3 Ogt Akt1 Mapk1 Map3k10 Clk1 Myo3b Camk2a Akt3 Cemip Gsk3b Mylk2 Gsk3a
Igtp Mapk8 Prkcd Stox1 Chek1 Adcy10 Pbk Phip Ppp1r15a Egf Cdk5r1 Ube2k Tnks Irgm2 Lmtk2 Cdk10 Hipk3 Grk2 Trim6 Stk39 Prkaca Ttk Cdk1 Myo3a Cadm4
Bcl2 Ttc36 Sbk1 Nlk Stk11 Cad Cdk5 Map3k12 Met Hnf1a Dmtn
